HP_OSTEOARTHRITIS_OF_THE_SMALL_JOINTS_OF_THE_HAND
Homo sapiens, MSigDB 2026.2.Hs, Human Phenotype Ontology

Osteoarthritis of the small joints of the hand

Exact source: HP:0004268

Members (6):
- TRPV4 (transient receptor potential cation channel subfamily V member 4)
- SMAD3 (SMAD family member 3)
- TFR2 (transferrin receptor 2)
- MATN3 (matrilin 3)
- TRAPPC2 (trafficking protein particle complex subunit 2)
- ASPN (asporin)
